ZNF831 (zinc finger protein 831)
Homo sapiens, ChEA3 tissue library, circulatory

Content: genes co-expressed with the factor in samples of this tissue

Co-expressed genes (300):
TBC1D10C, TMC8, SCML4, RDM1, IPCEF1, IKZF1, TCF7, DENND2D, TXK, PARVG, CD3E, TRAJ6, ITK, TRAJ31, TRAJ21, FYB1, TRAJ36, TRAJ23, TRAJ3, BTLA, BIN2, CYCSP23, IL7R, CD28, TRAV27,
GRAP2, LEF1, SLA, TRAJ10, TRAJ17, TRAJ16, TRAJ42, APOBR, PCDH11Y, C11orf65, TRAJ33, IGHVIII-2-1, RNF138P1, RASGRP2, FNDC9, TRAJ41, SELL, RP11-241M13.2, TRAJ38, TRAJ29, PTPRC, AKNA, TRAJ9, TRAJ40, FDCSP,
IRAG2, ATP5MC2P3, TRAJ19, RP4-673D20.5, IL16, TRBJ1-3, TRAJ13, RP3-453I5.2, GLCCI1, GVINP1, STK4, CTD-2193P3.1, SCN4A, TRAJ48, TRAJ37, PRKCB, IRF4, TRBV19, FHIT, PDE3B, TRAJ44, HSPE1P11, STAB2, TLDC2, TRAJ27,
KLKP1, TESPA1, CCNG1P1, TRAJ11, CD226, IQGAP2, NCF1, PNISR, RP1-151B14.9, TRABD2A, SASH3, BCL2, NLRP6, SIDT1, OXNAD1, CTB-133G6.1, CEP85L, ATM, SMCHD1, FGD3, PARP8, CSF3R, FCMR, TIMD4, KANSL1,
SNX20, BTNL9, F5, FKBP5, CAMK4, PZP, ETS1, FCRL1, RP11-236F9.2, RPL21P123, CCL21, TRAJ39, TRAJ12, HRG, RP11-564A8.8, TRAJ50, TRBJ1-5, TDRD6, RYR1, SYK, GRIN2B, RP11-317B3.2, NLRC3, RBBP8P1, ANTXRLP1,
CXCL13, TRAJ55, STK17B, CLEC2D, ARRDC5, ZFAND5, GFRAL, TRAV17, OR10G2, NFAM1, TMEM131L, FGD2, SIGLEC8, ARG1, NCKAP1L, MYO3A, CD84, RP11-327P2.7, CORO1A, VAV1, SORL1, IKZF3, DAPP1, SLAMF6, LRRC37A2,
MGAM2, CD6, TRBV12-1, RCAN3, VNN2, GPA33, RP11-995C19.2, KARS1P3, SYTL1, MS4A1, SPIC, FCGR3B, TRAF3IP3, IL10RA, SYCP2, EVI2A, RP11-271K11.5, SIGLEC10, FAM185BP, RP11-428G5.4, CNR1, MROH9, TNFSF11, LRRN2, MTND4P7,
NKTR, CEACAM4, MS4A4E, RP13-93L13.1, TRAJ7, RP5-1092L12.2, AL596220.1, TRBV23-1, CLEC17A, PLG, TRAJ43, SPOCK2, GOLGA5P1, CCDC88B, DOCK8, SATB1, RNF138, USP15, SIRPG, SEMA4D, LINS1, RBM39, DEFA1B, SMAP2, RNF125,
RP11-558F24.2, FAM177B, EDAR, KBTBD11, POM121L7P, SLC11A1, DEF6, C12orf42, ZNF107, RASSF5, TRBJ1-2, ZNF721, BOD1L1, PARP11, TRAJ20, LY9, EVL, DPEP2, BCL11B, TRAJ8, IKZF2, ADH1B, LYZL6, TRBV7-7, CD22,
TRAJ5, MYB, ALOX5, PVRIG, LST1, PDSS1P1, TENM1, TC2N, MTND5P5, RP11-144O23.22, FMN1, TAMM41, TFF2, RP11-737O24.3, ACAP1, C11orf21, TRBV7-6, CACNA1I, TASL, SLED1, TRAJ25, HMGB1P17, ZNF571, ADAM28, AQP7,
SEPTIN7P2, FAT2, TRAJ51, ZPBP2, KCTD9P1, TRAJ32, RNF113B, BRWD3, GNAT3, HMGB3P11, CYTIP, RAB11FIP4, TRAJ52, AC124914.3, SLC68A2P, TRBJ1-6, ZNF19, PLXNC1, CYTH4, PTPN2, TMEM78, ANKRD12, PZP2P, LCP1, IL21R,
RBL2, CR2, TRAJ18, JAK3, TRBV6-8, SLC5A12, DNM1P46, B3GALNT1P1, AL356053.1, LRRC37A3, RP11-428I12.1, RPL37P6, SLC37A2, GLUL, APBB1IP, MED28, TRBJ1-4, TRAJ45, HNRNPA1P76, SPN, RSRP1, TRAJ46, RESF1, TXNIP, ZNF33A
